# histone H1-4S35 kinase activity

Organism: Rattus norvegicus
Source: Gene Ontology annotations
Aspect: molecular function
Evidence codes: ISO sequence orthology; ISS sequence or structural similarity

Catalysis of the reaction: histone H1-4-serine (position 35) + ATP = histone H1-4-phosphoserine (position 35) + ADP.

Genes annotated directly (1):
- Prkaca (protein kinase cAMP-activated catalytic subunit alpha): enables, ISS; ISO

Identifier: GO:0140198
Parent terms: is a protein serine/threonine kinase activity; is a histone H1 kinase activity
